Organism: Xenopus tropicalis
Source: Alliance of Genome Resources disease annotations
Evidence codes: IEA electronic annotation

Associated genes (3):
- apob (apolipoprotein B): implicated via orthology, IEA based on APOB (Hsa)
- apoe (apolipoprotein E): implicated via orthology, IEA based on APOE (Hsa)
- tjp1 (tight junction protein 1): marker via orthology, IEA based on TJP1 (Hsa)

Further genes annotated to more specific terms (132):
- socs3 (suppressor of cytokine signaling 3)
- XB22062350 (provisional ortholog of N-acetyltransferase 2)
- muc17 (mucin-3B-like)
- ins (insulin)
- LOC100485405 (mucin-2)
- LOC100485356 (mucin-2)
- atg101 (autophagy related 101)
- thbs1 (thrombospondin 1)
- adrb2 (adrenoceptor beta 2)
- gata6 (GATA binding protein 6)
- becn1 (beclin 1, autophagy related)
- hsp90ab1 (heat shock protein 90kDa alpha family class B member 1)
- LOC100487812 (galactoside 2-alpha-L-fucosyltransferase 2)
- mmp2 (matrix metallopeptidase 2)
- notch1 (notch 1 receptor)
- idh1 (isocitrate dehydrogenase 1 (NADP+))
- try10 (trypsin 10)
- LOC105945797 (trypsin)
- LOC116412104 (trypsin-like)
- hgf (hepatocyte growth factor)
- LOC101730924 (trypsin)
- abcc2 (ATP binding cassette subfamily C member 2)
- LOC100497756 (mucin-2)
- tgfbr2 (transforming growth factor beta receptor 2)
- smad4 (SMAD family member 4)
- LOC116406450 (trypsin-like)
- XB990108 (cystatin-like)
- slc60a1 (solute carrier family 60 member 1)
- LOC105948365 (uncharacterized LOC105948365)
- LOC100497569 (galactoside 2-alpha-L-fucosyltransferase 2)
- idh2 (isocitrate dehydrogenase 2 (NADP+), mitochondrial)
- prss2 (serine protease 2)
- lrp1b (LDL receptor related protein 1B)
- LOC100498223 (mucin-2)
- muc4 (mucin 4, cell surface associated)
- ptgs2 (prostaglandin-endoperoxide synthase 2)
- braf (B-Raf proto-oncogene, serine/threonine kinase)
- mmp9.2 (matrix metallopeptidase 9 gene 2)
- LOC100490385 (glutathione S-transferase P 1)
- LOC100495232 (mucin-3B)
- prss56 (serine protease 56)
- mki67 (marker of proliferation Ki-67)
- cyct (cytochrome c, testis)
- rassf8 (Ras association (RalGDS/AF-6) domain family (N-terminal) member 8)
- LOC100492329 (mucin-2)
- fas (Fas cell surface death receptor)
- LOC100494747 (mucin-2)
- ezh2 (enhancer of zeste 2 polycomb repressive complex 2 subunit)
- bap1 (BRCA1 associated deubiquitinase 1)
- LOC108647333 (mucin-2-like)
- prex2 (phosphatidylinositol-3,4,5-trisphosphate-dependent Rac exchange factor 2)
- panx2 (pannexin 2)
- tnc (tenascin C)
- LOC100498083 (trypsin)
- pawr (PRKC, apoptosis, WT1, regulator)
- foxp3 (forkhead box P3)
- hsp90aa1 (heat shock protein 90kDa alpha family class A member 1)
- il1r2 (interleukin 1 receptor type 2)
- nos2 (nitric oxide synthase 2)
- tep1 (telomerase associated protein 1)
- prss1 (serine protease 1)
- rnf43 (ring finger protein 43)
- hdac6 (histone deacetylase 6)
- il6 (interleukin 6)
- LOC101730710 (glutathione S-transferase P 1)
- xpo1 (exportin 1)
- runx3 (RUNX family transcription factor 3)
- kras (KRAS proto-oncogene, GTPase)
- fut2 (fucosyltransferase 2 (H blood group))
- fut1 (fucosyltransferase 1 (H blood group))
- mthfr (methylenetetrahydrofolate reductase (NAD(P)H))
- ugt1a1 (UDP glucuronosyltransferase 1 family, polypeptide A1)
- sox2 (SRY-box 2)
- pbrm1 (polybromo 1)
- ogg1 (8-oxoguanine DNA glycosylase)
- rac1 (Rac family small GTPase 1)
- muc2 (mucin 2, oligomeric mucus/gel-forming)
- asph (aspartate beta-hydroxylase)
- kit (KIT proto-oncogene receptor tyrosine kinase)
- apc (adenomatous polyposis coli)
- apoa1 (apolipoprotein A-I)
- met (MET proto-oncogene, receptor tyrosine kinase)
- fgf2 (fibroblast growth factor 2)
- LOC116409832 (mucin-3B-like)
- sox17a (SRY-box 17 alpha)
- nr1h4 (nuclear receptor subfamily 1 group H member 4)
- cdkn2b (cyclin-dependent kinase inhibitor 2B)
- osbp2 (oxysterol binding protein 2)
- wnt9a (wingless-type MMTV integration site family member 9A)
- LOC100488106 (peptidyl-prolyl cis-trans isomerase)
- LOC116412004 (mucin-16-like)
- slc7a5 (solute carrier family 7 member 5)
- ptgds (prostaglandin D2 synthase)
- mgmt (O-6-methylguanine-DNA methyltransferase)
- muc4.2 (mucin 4 gene 2)
- muc1 (mucin 1, cell surface associated)
- wdhd1 (WD repeat and HMG-box DNA binding protein 1)
- ncam1 (neural cell adhesion molecule 1)
- muc5ac (mucin 5AC, oligomeric mucus/gel-forming)
- ppia (peptidylprolyl isomerase A (cyclophilin A))
- XB5857568 (provisional ortholog of apolipoprotein A1)
- LOC100485197 (mucin-2)
- ppp3ca (protein phosphatase 3, catalytic subunit, alpha isozyme)
- cycs (cytochrome c, somatic)
- muc6 (mucin 6, oligomeric mucus/gel-forming)
- runx1 (RUNX family transcription factor 1)
- tgfb1 (transforming growth factor beta 1)
- cst8 (cystatin-C)
- epo (erythropoietin)
- mdm2 (MDM2 proto-oncogene)
- gstm1 (glutathione S-transferase mu 1)
- pten (phosphatase and tensin homolog)
- krt7 (keratin 7)
- arid1a (AT-rich interaction domain 1A)
- faslg (Fas ligand)
- kmt2c (lysine methyltransferase 2C)
- anxa2 (annexin A2)
- ttr (transthyretin)
- epor (erythropoietin receptor)
- pir (pirin)
- slc4a4 (solute carrier family 4 member 4)
- fscn1 (fascin actin-bundling protein 1)
- il4r (interleukin 4 receptor)
- LOC496623 (uncharacterized LOC496623)
- LOC100495470 (mucin-5AC)
- alb (albumin)
- sox17b (SRY (sex determining region Y)-box 17 beta, gene 1)
- LOC100490280 (mucin-2)
- LOC100498375 (mucin-2)
- alox5 (arachidonate 5-lipoxygenase)
- LOC100485319 (mucin-4)
- LOC101730988 (trypsin)

Disease: bile duct cancer
A biliary tract cancer that is located in the bile duct.
Identifier: DOID:4606
Synonyms: bile duct cancers; bile duct tumor; Ca extrahepatic bile ducts; cancer of bile duct; cancer of the bile duct; malignant neoplasm of the extrahepatic bile duct
Parent terms: is a biliary tract cancer; is a Bile Duct Neoplasms
Child terms with annotated genes: bile duct carcinoma (132)
